Other specified senile psychotic conditions
Homo sapiens, DisGeNET, all sources

UMLS: C0154319
Class: Mental or Behavioral Dysfunction

Score 0.1 to 0.3 (6):
- BAX (BCL2 associated X, apoptosis regulator)
- BCL2 (BCL2 apoptosis regulator)
- CAPZB (capping actin protein of muscle Z-line subunit beta)
- DRD2 (dopamine receptor D2)
- NGFR (nerve growth factor receptor)
- BACE1 (beta-secretase 1)
